Set: PMC12486367-Supplementary_Data2.pdf-390-ZNF512_ZNF512
Species: Homo sapiens
Database: Harmonizome dataset Rummagene Transcription Factor Associations 2026
Study: PMC12486367
Set type: transcription factor
Association: gene-transcription factor associations from automated text-mining of biomedical literature
Measurement: association by text-mining

Genes (59):
- ACOT4 (acyl-CoA thioesterase 4)
- B3GNT2 (UDP-GlcNAc:betaGal beta-1,3-N-acetylglucosaminyltransferase 2)
- BAAT (bile acid-CoA:amino acid N-acyltransferase)
- BPNT2 (3'(2'), 5'-bisphosphate nucleotidase 2)
- CD47 (CD47 molecule)
- CD63 (CD63 molecule)
- CDKL1 (cyclin dependent kinase like 1)
- CDKN2B (cyclin dependent kinase inhibitor 2B)
- CLK4 (CDC like kinase 4)
- CNNM3 (cyclin and CBS domain divalent metal cation transport mediator 3)
- DCTD (dCMP deaminase)
- DEDD (death effector domain containing)
- DNAJA2 (DnaJ heat shock protein family (Hsp40) member A2)
- EIF2AK1 (eukaryotic translation initiation factor 2 alpha kinase 1)
- EIF3F (eukaryotic translation initiation factor 3 subunit F)
- FARSB (phenylalanyl-tRNA synthetase subunit beta)
- GDAP2 (ganglioside induced differentiation associated protein 2)
- GET1 (guided entry of tail-anchored proteins factor 1)
- GSTZ1 (glutathione S-transferase zeta 1)
- GTF2E1 (general transcription factor IIE subunit 1)
- H2AZ2 (H2A.Z variant histone 2)
- HLA-A (major histocompatibility complex, class I, A)
- IDS (iduronate 2-sulfatase)
- IL27RA (interleukin 27 receptor subunit alpha)
- IVNS1ABP (influenza virus NS1A binding protein)
- LAMB2 (laminin subunit beta 2)
- MAP2K5 (mitogen-activated protein kinase kinase 5)
- MBNL3 (muscleblind like splicing regulator 3)
- MET (MET proto-oncogene, receptor tyrosine kinase)
- MIA3 (MIA SH3 domain ER export factor 3)
- MTCL3 (MTCL family member 3)
- MTO1 (mitochondrial tRNA translation optimization 1)
- NOD1 (nucleotide binding oligomerization domain containing 1)
- NUCKS1 (nuclear casein kinase and cyclin dependent kinase substrate 1)
- NUP98 (nucleoporin 98 and 96 precursor)
- ONECUT1 (one cut homeobox 1)
- OSBPL9 (oxysterol binding protein like 9)
- P2RY10 (P2Y receptor family member 10)
- PCDHB5 (protocadherin beta 5)
- PNP (purine nucleoside phosphorylase)
- PPP1R9A (protein phosphatase 1 regulatory subunit 9A)
- PREPL (prolyl endopeptidase like)
- PRMT9 (protein arginine methyltransferase 9)
- PRRG1 (proline rich and Gla domain 1)
- QRICH1 (glutamine rich 1)
- RABL3 (RAB, member of RAS oncogene family like 3)
- RALBP1 (ralA binding protein 1)
- RCOR1 (REST corepressor 1)
- RETREG3 (reticulophagy regulator family member 3)
- RFX5 (regulatory factor X5)
- RNF19A (ring finger protein 19A, RBR E3 ubiquitin protein ligase)
- SERBP1 (SERPINE1 mRNA binding protein 1)
- SPPL3 (signal peptide peptidase like 3)
- SYNGR1 (synaptogyrin 1)
- TGM2 (transglutaminase 2)
- USP19 (ubiquitin specific peptidase 19)
- WARS2 (tryptophanyl tRNA synthetase 2, mitochondrial)
- YTHDF2 (YTH N6-methyladenosine RNA binding protein F2)
- ZP3 (zona pellucida glycoprotein 3)
